Organism: Mus musculus
Source: MSigDB 2026.2.Mm, Reactome pathways

Members (16):
- Actg1 (actin, gamma, cytoplasmic 1)
- Actl6a (actin-like 6A)
- Arid1a (AT-rich interaction domain 1A)
- Bcl7a (B cell CLL/lymphoma 7A)
- Bcl7b (B cell CLL/lymphoma 7B)
- Bcl7c (B cell CLL/lymphoma 7C)
- Dpf1 (double PHD fingers 1)
- Dpf2 (double PHD fingers 2)
- Dpf3 (double PHD fingers 3)
- Smarca4 (SWI/SNF related, matrix associated, actin dependent regulator of chromatin, subfamily a, member 4)
- Smarcb1 (SWI/SNF related BAF chromatin remodeling complex subunit B1)
- Smarcc1 (SWI/SNF related BAF chromatin remodeling complex subunit C1)
- Smarcd1 (SWI/SNF related BAF chromatin remodeling complex subunit D1)
- Smarce1 (SWI/SNF related BAF chromatin remodeling complex subunit E1)
- Ss18 (SS18, subunit of BAF chromatin remodeling complex)
- Ss18l1 (SS18, nBAF chromatin remodeling complex subunit like 1)

Set: REACTOME_FORMATION_OF_THE_CANONICAL_BAF_CBAF_COMPLEX
Formation of the canonical BAF (cBAF) complex
Exact source: R-MMU-9933937
